Disease: spermatogenic failure 29
Species: Danio rerio
Database: Alliance of Genome Resources disease annotations
Description: A spermatogenic failure characterized by nonobstructive azoospermia or oligozoospermia, immotile sperm, and sperm acrosome and head-neck junction abnormalities that has material basis in homozygous or compound geterozygous mutation in the SPINK2 gene on chromosome 4q12.
Identifier: DOID:0111930
Synonyms: SPGF29
Parent terms: is a autosomal recessive disease; is a spermatogenic failure
Evidence codes: IEA electronic annotation

Associated genes (6):
- spink2.1 (serine peptidase inhibitor, Kazal type 2, tandem duplicate 1): implicated via orthology, IEA based on SPINK2 (Hsa)
- spink2.2 (serine peptidase inhibitor, Kazal type 2, tandem duplicate 2): implicated via orthology, IEA based on SPINK2 (Hsa)
- spink2.3 (serine peptidase inhibitor, Kazal type 2, tandem duplicate 3): implicated via orthology, IEA based on SPINK2 (Hsa)
- spink2.4 (serine peptidase inhibitor, Kazal type 2, tandem duplicate 4): implicated via orthology, IEA based on SPINK2 (Hsa)
- spink2.5 (serine peptidase inhibitor, Kazal type 2, tandem duplicate 5): implicated via orthology, IEA based on SPINK2 (Hsa)
- spink2.7 (serine peptidase inhibitor, Kazal type 2, tandem duplicate 7): implicated via orthology, IEA based on SPINK2 (Hsa)
